Organism: Homo sapiens
Source: Harmonizome dataset GeneRIF Biological Term Annotations
Set type: biological term
Association: gene-biological term associations from literature-supported statements describing functions of genes
Measurement: association by literature curation

Genes (73):
- ABCB1 (ATP binding cassette subfamily B member 1)
- ACP3 (acid phosphatase 3)
- ANPEP (alanyl aminopeptidase, membrane)
- APOE (apolipoprotein E)
- AQP7 (aquaporin 7)
- AR (androgen receptor)
- ATP6V0A2 (ATPase H+ transporting V0 subunit a2)
- CACNA1G (calcium voltage-gated channel subunit alpha1 G)
- CACNA1H (calcium voltage-gated channel subunit alpha1 H)
- CAMK4 (calcium/calmodulin dependent protein kinase IV)
- CCL20 (C-C motif chemokine ligand 20)
- CD209 (CD209 molecule)
- CD52 (CD52 molecule)
- CFTR (CF transmembrane conductance regulator)
- CGA (glycoprotein hormones, alpha polypeptide)
- CHEK1 (checkpoint kinase 1)
- CLOCK (clock circadian regulator)
- CLU (clusterin)
- CYP19A1 (cytochrome P450 family 19 subfamily A member 1)
- CYP24A1 (cytochrome P450 family 24 subfamily A member 1)
- DICER1 (dicer 1, ribonuclease III)
- DROSHA (drosha ribonuclease III)
- EPPIN (epididymal peptidase inhibitor)
- ESR1 (estrogen receptor 1)
- F3 (coagulation factor III, tissue factor)
- F7 (coagulation factor VII)
- FN1 (fibronectin 1)
- FSHB (follicle stimulating hormone subunit beta)
- GDF15 (growth differentiation factor 15)
- GHRL (ghrelin and obestatin prepropeptide)
- GSTT1 (glutathione S-transferase theta 1)
- H19 (H19 imprinted maternally expressed transcript)
- IGF2 (insulin like growth factor 2)
- INHBB (inhibin subunit beta B)
- KLK1 (kallikrein 1)
- KLK10 (kallikrein related peptidase 10)
- KLK13 (kallikrein related peptidase 13)
- KLK14 (kallikrein related peptidase 14)
- KLK2 (kallikrein related peptidase 2)
- KLK3 (kallikrein related peptidase 3)
- KLK5 (kallikrein related peptidase 5)
- KLK6 (kallikrein related peptidase 6)
- KLK7 (kallikrein related peptidase 7)
- KLK8 (kallikrein related peptidase 8)
- LGALS3 (galectin 3)
- MIF (macrophage migration inhibitory factor)
- MME (membrane metalloendopeptidase)
- MSMB (microseminoprotein beta)
- MTHFR (methylenetetrahydrofolate reductase)
- NCAM1 (neural cell adhesion molecule 1)
- NFE2L2 (NFE2 like bZIP transcription factor 2)
- NOS3 (nitric oxide synthase 3)
- PARK7 (Parkinsonism associated deglycase)
- PGPEP1 (pyroglutamyl-peptidase I)
- POLG (DNA polymerase gamma, catalytic subunit)
- PON1 (paraoxonase 1)
- PON2 (paraoxonase 2)
- PREP (prolyl endopeptidase)
- RNASET2 (ribonuclease T2)
- SEMG1 (semenogelin 1)
- SEMG2 (semenogelin 2)
- SRD5A2 (steroid 5 alpha-reductase 2)
- ST8SIA2 (ST8 alpha-N-acetyl-neuraminide alpha-2,8-sialyltransferase 2)
- TFPI (tissue factor pathway inhibitor)
- TIMP1 (TIMP metallopeptidase inhibitor 1)
- TIMP2 (TIMP metallopeptidase inhibitor 2)
- TNF (tumor necrosis factor)
- TNFRSF1A (TNF receptor superfamily member 1A)
- TNFRSF1B (TNF receptor superfamily member 1B)
- TNP1 (transition protein 1)
- TNP2 (transition protein 2)
- TSPY1 (testis specific protein Y-linked 1)
- TXNDC8 (thioredoxin domain containing 8)

Gene set: semen
A viscid whitish fluid of the male reproductive tract consisting of spermatozoa suspended in secretions of accessory glands. (BRENDA Tissue and Enzyme Source Ontology, BTO_0001230)
